Organism: Homo sapiens
Source: ChEA3 tissue library, breast
Content: genes co-expressed with the factor in samples of this tissue

Co-expressed genes (300):
BIRC3, PPTC7, CXCL2, KLHL2, UBE2D3, PNRC1, KLF6, ETS1, RNF19B, HIVEP2, PPP3CC, WTAP, OTUD4, CCL20, FAS, ZC3H12C, INPP1, TNFAIP3, TAF4B, PRDM1, CXCL1, TIPARP, NFKBIZ, PELI1, CXCL3,
USP53, ETS2, PDE4B, ITPRIP, NAMPT, TNIP1, NDEL1, DENND5A, ICAM1, NR3C1, EHD4, ELL2, MSN, IL18R1, UBAP1, ADAMTS9, HECA, CSF3, IRAK2, ACTR3, NCOA7, LIF, BTG3, TRAF3, RASA2,
CCL2, SAT1, EMP1, SLC9B2, SERTAD2, CYLD, RELB, ANXA1, MYO1E, NFE2L2, RAB11FIP2, DDX3X, ASB1, FBXO30, KDSR, STK17A, PMAIP1, IFNGR1, IFI16, PTGES3P1, LCP1, BTG1, QRICH1, CLCF1, RPS6KA3,
PTPRE, PPP2R2A, AHR, SGMS2, SLC43A3, GABARAPL1, CD83, MYC, SGK1, TLR2, THBD, ACSL4, MAP4K4, SIK3, HBEGF, MCL1, ARFGAP3, NAF1, SERPINB8, RPGR, ZSWIM6, CAB39, FOSL2, CTTNBP2NL, TNFRSF10A,
GEM, CLLU1-AS1, BMAL1, CCDC93, STX12, IL6R, YBX3, SWAP70, ELK3, PALM2AKAP2, EDNRB, STK17B, SLC39A14, PLAUR, PARP8, ELOCP19, SOD2, IKZF1, SH3KBP1, AC068491.3, SPART, DDX47, RAPGEF2, LRCH1, SH3GLB1,
SLC18B1, ANGPT2, AKAP12, FNDC3A, ADRB2, TNF, USP12, CSGALNACT2, IL6, OSMR, NAMPTP1, UBE2H, PID1, IFNAR2, SAMSN1, DCAF1, GBP2, SPRED1, CREB5, ZEB1, DUSP7, CSNK1G3, FYN, FMNL2, CHMP1B,
PPP1R15A, UPP1, NFIL3, DYRK3, SUSD6, SLC71A1, TANK, SQOR, SERPINB4, DSE, EOGT, CCR7, KDM6A, ZBTB38, ZFP36L2, DOCK9, STAT4, AGFG1, CD55, MALT1, CASP4, GPAT3, GPR25, IFNGR2, QKI,
TMEM165, MPZL1, NR4A3, FOSL1, FBXL3, NRBF2, FOXN2, DYNLT4, DDX21, PAK1IP1, ZFAND5, OR4A9P, RLF, WDR47, KCTD9, ZNF267, GPR65, AKT3, JMJD6, HSPH1, JMJD1C, BACH1, TUT7, FOXO1, SELE,
MEX3C, GLULP5, TES, TAF1A, KLF10, KLHL15, SERPINB7, SDCBP, LONRF3, RAB8B, CLMP, GSDME, TGFBR2, SNRK, LRRC8C, HSPA8P5, DENND6A, DNAJA1, RGPD8, WAC, ICOS, SVIL, RBM7, CUL1, TNFRSF10B,
BBS7, LRRFIP2, STAT5A, ARHGAP31, AZI2, CDK5R1, IL1R2, SRFBP1, TPM4, LHFPL2, ADGRE5, SLK, TIFA, SEC24B, GADD45A, ERAP1, IRF2, DOCK10, ARHGEF3, PPP1R18, MORC3, SDC4, SOX7, NOAZFP, SNAI2,
IL4R, DUSP1, CEBPD, DPYSL2, BIRC2, NFKBIE, BMP2K, SRGN, DUSP5, GCSAM, GPR183, MT2A, SGPP2, ADAM17, PGF, JUNB, AC005943.2, KCTD10, ARRDC3, TIMM44, TAB2, MDFIC, NUP98, PTPRC, TNFAIP6,
EBI3, PITPNB, N4BP1, ABCF2, LONRF1, RP11-366M4.11, PHLDA1, CEP120, EID3, PRF1, CPNE8, COPS2, CARD6, INO80, PNPLA8, RPL5, SNX25, CLIC4, RGS2, PHC2, RAB9A, IMPDH1P10, GNG12, SPRY2, FNDC3B

Transcription factor: NFKB1 (nuclear factor kappa B subunit 1)
